# Hyperventilation

Organism: Homo sapiens
Source: Harmonizome dataset DisGeNET Gene-Phenotype Associations
Set type: phenotype
Association: gene-phenotype associations curated from genetic association studies
Measurement: genetic association by data aggregation from genome-wide association and other genetic association studies

Hyperventilation refers to an increased pulmonary ventilation rate that is faster than necessary for the exchange of gases. Hyperventilation can result from increased frequency of breathing, an increased tidal volume, or both, and leads to an excess intake of oxygen and the blowing off of carbon dioxide. (Human Phenotype Ontology, HP_0002883)

Genes (27):
- AHR (aryl hydrocarbon receptor)
- BTD (biotinidase)
- CACNA1H (calcium voltage-gated channel subunit alpha1 H)
- CAMK2B (calcium/calmodulin dependent protein kinase II beta)
- CDKL5 (cyclin dependent kinase like 5)
- CIZ1 (CDKN1A interacting zinc finger protein 1)
- CNTNAP2 (contactin associated protein 2)
- CPLANE1 (ciliogenesis and planar polarity effector complex subunit 1)
- FBP1 (fructose-bisphosphatase 1)
- GABBR2 (gamma-aminobutyric acid type B receptor subunit 2)
- GABRA1 (gamma-aminobutyric acid type A receptor subunit alpha1)
- GABRB3 (gamma-aminobutyric acid type A receptor subunit beta3)
- GABRG2 (gamma-aminobutyric acid type A receptor subunit gamma2)
- HLCS (holocarboxylase synthetase)
- JRK (Jrk helix-turn-helix protein)
- MECP2 (methyl-CpG binding protein 2)
- MT-ATP6 (mitochondrially encoded ATP synthase 6)
- MT-ND1 (mitochondrially encoded NADH dehydrogenase 1)
- MT-ND2 (mitochondrially encoded NADH dehydrogenase 2)
- MT-ND3 (mitochondrially encoded NADH dehydrogenase 3)
- MT-ND4 (mitochondrially encoded NADH dehydrogenase 4)
- MT-ND5 (mitochondrially encoded NADH dehydrogenase 5)
- MT-ND6 (mitochondrially encoded NADH dehydrogenase 6)
- NRXN1 (neurexin 1)
- SLC2A1 (solute carrier family 2 member 1)
- TCF4 (transcription factor 4)
- VAV3 (vav guanine nucleotide exchange factor 3)

Link: https://www.disgenet.org/browser/0/1/0/C0020578
